GO term: vacuole
Species: Rattus norvegicus
Database: Gene Ontology annotations
Description: A closed structure, found only in eukaryotic cells, that is completely surrounded by unit membrane and contains liquid material. Cells contain one or several vacuoles, that may have different functions from each other. Vacuoles have a diverse array of functions. They can act as a storage organelle for nutrients or waste products, as a degradative compartment, as a cost-effective way of increasing cell size, and as a homeostatic regulator controlling both turgor pressure and pH of the cytosol.
Identifier: GO:0005773
Parent terms: is a intracellular membrane-bounded organelle; part of cytoplasm
Child terms with annotated genes: storage vacuole (4); lytic vacuole (606); vacuolar membrane (387); vacuolar lumen (37); autophagosome (122); acrosomal matrix (6)
Aspect: cellular component
Further genes annotated only to more specific terms: 695
Evidence codes: IBA biological aspect of ancestor; IEA electronic annotation; ISO sequence orthology

Genes annotated directly (2):
- Naglu (N-acetyl-alpha-glucosaminidase): is active in, IBA; IEA; ISO
- Rab29 (RAB29, member RAS oncogene family): located in, IEA; ISO

Genes annotated directly: located in, IEA (5):
Vps41, Mfsd8, Vma22, Rb1cc1, Atp6v1a

Genes annotated directly: located in, ISO (6):
- Cd74 (CD74 molecule)
- Cit (citron rho-interacting serine/threonine kinase)
- Mst1 (macrophage stimulating 1)
- Mst1r (macrophage stimulating 1 receptor)
- Slc11a2 (solute carrier family 11 member 2)
- Ttc3 (tetratricopeptide repeat domain 3)

Genes annotated directly: is active in, IBA (21):
- Cts7 (cathepsin 7)
- Cts7l1 (cathepsin 7 like 1)
- Cts7l2 (cathepsin 7 like 2)
- Cts8 (cathepsin 8)
- Cts8l1 (cathepsin 8-like 1)
- Ctsh (cathepsin H)
- Ctsj (cathepsin J)
- Ctsk (cathepsin K)
- Ctsl (cathepsin L)
- Ctsll3 (cathepsin L-like 3)
- Ctsm (cathepsin M)
- Ctsml1 (cathepsin M like 1)
- Ctso (cathepsin O)
- Ctsq (cathepsin Q)
- Ctsr (cathepsin R)
- Ctss (cathepsin S)
- Ctsz (cathepsin Z)
- Ggh (gamma-glutamyl hydrolase)
- Testin (testin gene)
- Tinag (tubulointerstitial nephritis antigen)
- Tinagl1 (tubulointerstitial nephritis antigen-like 1)
